Phenotype: Absent facial hair
Species: Homo sapiens
Database: Human Phenotype Ontology gene annotations
Description: Absence of facial hair.
Identifier: HP:0002550
Parent terms: is a Absent hair
Child terms with annotated genes: Absent eyelashes (39)

Genes with this phenotype in their diseases (5):
- AR (androgen receptor): androgen insensitivity syndrome (OMIM:300068)
- CDSN (corneodesmosin): Hypotrichosis simplex of the scalp (ORPHA:90368)
- KRT74 (keratin 74): Hypotrichosis simplex of the scalp (ORPHA:90368)
- NECTIN4 (nectin cell adhesion molecule 4): ectodermal dysplasia-syndactyly syndrome 1 (OMIM:613573)
- ZBTB20 (zinc finger and BTB domain containing 20): Primrose syndrome (OMIM:259050)

Further genes annotated to more specific terms (39):
ANAPC1 BRAF CWC27 DCLRE1C DSP EDA EDARADD FGF10 FRAS1 GJB2 HOXC13 HR JUP KRAS KRT85 LMNA LRP1 MAP2K1 MAP2K2 MBTPS2 ODC1 PHGDH PKP1 POLR1B POLR1C
POLR1D POLR3A RAG1 RAG2 RECQL RECQL4 RIPK4 RNU12 SF3B4 SOX18 TCOF1 TP63 TWIST2 ZMPSTE24
